GO term: spindle
Species: Candida albicans SC5314
Database: Gene Ontology annotations
Description: The array of microtubules and associated molecules that forms between opposite poles of a eukaryotic cell during mitosis or meiosis and serves to move the duplicated chromosomes apart.
Identifier: GO:0005819
Parent terms: is a intracellular membraneless organelle; part of microtubule cytoskeleton
Child terms with annotated genes: spindle pole (10); aster (4); spindle microtubule (16); spindle midzone (16); mitotic spindle (34); meiotic spindle (8)
Aspect: cellular component
Evidence codes: IBA biological aspect of ancestor; IDA direct assay

Genes annotated directly (5):
- ASE1 (Ase1p): is active in, IBA
- CDC5 (polo kinase): located in, IDA PMID:12802083
- NIP100 (Nip100p): is active in, IBA
- TUB1 (alpha-tubulin): located in, IDA PMID:11427968 | is active in, IBA
- TUB4 (gamma-tubulin): is active in, IBA

Further genes annotated to more specific terms (41):
- CDC28 (cyclin-dependent serine/threonine-protein kinase)
- CDC55 (protein phosphatase 2A regulatory subunit)
- IPL1 (aurora kinase)
- BMH1 (14-3-3 family protein)
- RPN8 (proteasome regulatory particle lid subunit)
- CAALFM_C205270WA (uncharacterized protein)
- DAD4 (Dad4p)
- ESP1 (separase)
- KAR3 (Kar3p)
- KIP3 (tubulin-dependent ATPase)
- DAD3 (Dad3p)
- YPT31 (Rab family GTPase)
- CDC48 (AAA family ATPase)
- CLB2 (B-type cyclin)
- SPC19 (Spc19p)
- CSM1
- CST20 (mitogen-activated protein kinase kinase kinase kinase)
- DAD2 (Dad2p)
- CAALFM_C102240WA (karyopherin beta)
- MAD2 (spindle checkpoint protein)
- STU2
- TUB2 (beta-1 tubulin)
- CDC15 (serine/threonine protein kinase)
- KIN3 (serine/threonine protein kinase)
- DAM1 (Dam1p)
- CAALFM_C111250WA (microtubule-binding protein)
- SEC8 (exocyst subunit)
- ASK1 (Ask1p)
- SPC98 (Spc98p)
- CDC24 (Rho family guanine nucleotide exchange factor)
- CAALFM_C702780WA (Ran guanyl-nucleotide exchange factor)
- CDC14 (phosphoprotein phosphatase)
- CAALFM_C107360WA (uncharacterized protein)
- CAALFM_C307770CA (uncharacterized protein)
- DUO1 (Duo1p)
- SPC34 (Spc34p)
- KIP1 (Kip1p)
- SPC97
- CAALFM_C113690CA (SNAP receptor)
- DAD1 (Dad1p)
- CAALFM_C112660WA (coiled-coil domain-containing protein)
